Muscle hypertrophy of the lower extremities
Homo sapiens, Human Phenotype Ontology gene annotations

Muscle hypertrophy primarily affecting the legs.

Identifier: HP:0008968
Parent terms: is a Abnormality of the musculature of the lower limbs; is a Skeletal muscle hypertrophy
Child terms with annotated genes: Thigh hypertrophy (2); Calf muscle hypertrophy (54)

Genes with this phenotype in their diseases (5):
- ATP2A2 (ATPase sarcoplasmic/endoplasmic reticulum Ca2+ transporting 2): Rhabdomyolysis 2 (OMIM:621236, 3/12)
- CLCN1 (chloride voltage-gated channel 1): myotonia congenita, autosomal recessive (OMIM:255700)
- LMNA (lamin A/C): Autosomal semi-dominant severe lipodystrophic laminopathy (ORPHA:280365, frequent)
- RASA1 (RAS p21 protein activator 1): Parkes Weber syndrome (ORPHA:90307, frequent)
- SRY (sex determining region Y): 45,X/46,XY mixed gonadal dysgenesis (ORPHA:1772, very frequent)

Further genes annotated to more specific terms (53):
HSPB8, LIMS2, BIN1, POMGNT2, FKRP, TRIM63, GMPPB, LAMA2, CHCHD10, POPDC3, PLEC, LTBP4, POMT2, SLC25A1, TTN, TCAP, FRG1, CRPPA, MYH7, SGCA, CIDEC, DMD, KCNA1, SGCD, DNM2,
RYR1, DYSF, AR, SMN1, MAP3K20, CAPN3, ANO5, MTMR14, MYF6, HMGCR, FKTN, PLIN1, SGCB, SGCG, UNC45B, SPG11, CAV3, POMT1, ARHGAP19, DPM3, DHX16, POMGNT1, LARGE1, DAG1, CNBP,
PMP22, VAPB, MICU1
